# Increased Bile Salt Level MP:0004789

Organism: Mus musculus
Source: Enrichr library MGI Mammalian Phenotype Level 4 2024
Set type: genes associated with a phenotype
Resource: http://www.informatics.jax.org/

Genes (18):
- Slc10a1 (solute carrier family 10 (sodium/bile acid cotransporter family), member 1)
- Sox17 (SRY (sex determining region Y)-box 17)
- Slc13a1 (solute carrier family 13 (sodium/sulfate symporters), member 1)
- Pon3 (paraoxonase 3)
- Slco3a1 (solute carrier organic anion transporter family, member 3a1)
- Mir122 (microRNA 122)
- Abcb4 (ATP-binding cassette, sub-family B member 4)
- Nr1h4 (nuclear receptor subfamily 1, group H, member 4)
- Nr0b2 (nuclear receptor subfamily 0, group B, member 2)
- Mboat4 (membrane bound O-acyltransferase domain containing 4)
- Pcsk9 (proprotein convertase subtilisin/kexin type 9)
- Stard10 (StAR related lipid transfer domain containing 10)
- Kmt2d (lysine (K)-specific methyltransferase 2D)
- Ift88 (intraflagellar transport 88)
- Sik3 (SIK family kinase 3)
- Gcgr (glucagon receptor)
- Abcb11 (ATP-binding cassette, sub-family B member 11)
- Fabp6 (fatty acid binding protein 6)
